Phenotype: abnormal spermiation
Species: Mus musculus
Database: Mouse Genome Informatics, Mammalian Phenotype annotations of single-gene genotypes
Description: anomaly in the process by which mature spermatids are released from the supporting Sertoli cells into the lumen of seminiferous tubules prior to their passage to the epididymis
Identifier: MP:0004182
Parent terms: is a abnormal spermiogenesis; is a abnormal male germ cell exfoliation

Genes whose perturbation gives this phenotype (31):
- Henmt1 (HEN1 methyltransferase homolog 1 (Arabidopsis)): Henmt1<pin>/Henmt1<pin> PMID:26496356
- Katnal2 (katanin p60 subunit A-like 2): Katnal2<m1Anu>/Katnal2<m1Anu> PMID:29136647; Katnal2<tm1a(EUCOMM)Wtsi>/Katnal2<tm1a(EUCOMM)Wtsi> PMID:29136647; Katnal2<m1Anu>/Katnal2<tm1a(EUCOMM)Wtsi> PMID:29136647
- Tnf (tumor necrosis factor): Tnf<tm1Gkl>/Tnf<tm1Gkl> PMID:18832037
- Tmem203 (transmembrane protein 203): Tmem203<tm1.1Roml>/Tmem203<tm1.1Roml> PMID:25996873
- Mkrn2 (makorin, ring finger protein, 2): Mkrn2<tm1.1Bhj>/Mkrn2<tm1.1Bhj> PMID:28008940
- Sun5 (Sad1 and UNC84 domain containing 5): Sun5<em1Wli>/Sun5<em1Wli> PMID:28945193
- Ccdc157 (coiled-coil domain containing 157): Ccdc157<em1Ymxi>/Ccdc157<em1Ymxi> PMID:38509755
- Asb17 (ankyrin repeat and SOCS box-containing 17): Asb17<em1Bzhg>/Asb17<em1Bzhg> PMID:35070814
- Rbp4 (retinol binding protein 4, plasma): Rbp4<tm1.1Mma>/Rbp4<tm1.1Mma> PMID:16586441
- Ahr (aryl-hydrocarbon receptor): Ahr<tm1.2Arte>/Ahr<tm1.2Arte> PMID:24174576
- Kpna6 (karyopherin subunit alpha 6): Kpna6<tm1Bdr>/Kpna6<tm1Bdr> PMID:34473250
- Gmcl1 (germ cell-less, spermatogenesis associated 1): Gmcl1<tm1Nkn>/Gmcl1<tm1Nkn> PMID:12556490; Gmcl1<Gt(OST6847)Lex>/Gmcl1<Gt(OST6847)Lex> PMID:12556490
- Lrguk (leucine-rich repeats and guanylate kinase domain containing): Lrguk<Kaos>/Lrguk<Kaos> PMID:25781171
- Hspa4l (heat shock protein 4 like): Hspa4l<tm1Imad>/Hspa4l<tm1Imad> PMID:16923965
- Nf1 (neurofibromin 1): Nf1<Mhdadsk9>/Nf1<+> PMID:30571760
- Nphp1 (nephronophthisis 1 (juvenile) homolog (human)): Nphp1<tm1.1Hung>/Nphp1<tm1.1Hung> PMID:18684731
- Amph (amphiphysin): Amph<tm1Pdc>/Amph<tm1Pdc> PMID:17785912
- Arl2bp (ADP-ribosylation factor-like 2 binding protein): Arl2bp<em1Visu>/Arl2bp<em1Visu> PMID:31425546
- Ccdc42 (coiled-coil domain containing 42): Ccdc42<tm1(KOMP)Vlcg>/Ccdc42<tm1(KOMP)Vlcg> PMID:26945718
- Pafah1b1 (platelet-activating factor acetylhydrolase, isoform 1b, subunit 1): Pafah1b1<Gt(IRESBetageo)1Hha>/Pafah1b1<Gt(IRESBetageo)1Hha> PMID:13129914
- Ehd1 (EH-domain containing 1): Ehd1<tm1.2Haba>/Ehd1<tm1.2Haba> PMID:20359371
- Sox8 (SRY (sex determining region Y)-box 8): Sox8<tm1Mkob>/Sox8<tm1Mkob> PMID:18342849
- Ccdc183 (coiled-coil domain containing 183): Ccdc183<em1Osb>/Ccdc183<em1Osb> PMID:37882665
- Baz1a (bromodomain adjacent to zinc finger domain 1A): Baz1a<tm1.1Sky>/Baz1a<tm1.1Sky> PMID:24244200
- Tssk3 (testis-specific serine kinase 3): Tssk3<em1Osb>/Tssk3<em1Osb> PMID:36306217
- Tsks (testis-specific serine kinase substrate): Tsks<em1Osb>/Tsks<em1Osb> PMID:36881620
- Spem2 (SPEM family member 2): Spem2<em1Smoc>/Spem2<em1Smoc> PMID:38421455
- Etv5 (ets variant 5): Etv5<tm1Kmm>/Etv5<tm1Kmm> PMID:18032421
- Cstf2t (cleavage stimulation factor, 3' pre-RNA subunit 2, tau): Cstf2t<tm1Ccma>/Cstf2t<tm1Ccma> PMID:18077340
- Cetn1 (centrin 1): Cetn1<tm1.1Wbae>/Cetn1<tm1.1Wbae> PMID:23641067
- Chd5 (chromodomain helicase DNA binding protein 5): Chd5<tm1.2Gmbr>/Chd5<tm1.2Gmbr> PMID:24252660
